# positive regulation of proteasomal ubiquitin-dependent protein catabolic process

Organism: Dictyostelium discoideum
Source: Gene Ontology annotations
Aspect: biological process
Evidence codes: IBA biological aspect of ancestor; IDA direct assay

Any process that activates or increases the frequency, rate or extent of the breakdown of a protein or peptide by hydrolysis of its peptide bonds, initiated by the covalent attachment of ubiquitin, and mediated by the proteasome.

Genes annotated directly (3):
- DDB_G0277075 (hypothetical protein): involved in, IBA
- DDB_G0286565 (hypothetical protein): involved in, IBA
- DDB_G0293362 (hssA/2C/7E family protein): acts upstream of or within, IDA PMID:30029002

Further genes annotated to more specific terms (2):
- cdc20 (WD40 repeat-containing protein)
- cdh1 (WD40 repeat-containing protein)

Identifier: GO:0032436
Synonyms: up regulation of proteasomal ubiquitin-dependent protein catabolic process; up-regulation of proteasomal ubiquitin-dependent protein catabolic process; upregulation of proteasomal ubiquitin-dependent protein catabolic process
Parent terms: is a regulation of proteasomal ubiquitin-dependent protein catabolic process; is a positive regulation of proteasomal protein catabolic process; is a positive regulation of ubiquitin-dependent protein catabolic process
Regulates: positively regulates proteasome-mediated ubiquitin-dependent protein catabolic process
Child terms with annotated genes: positive regulation of anaphase-promoting complex-dependent catabolic process (2)
